microRNA set: DHX16
Species: Homo sapiens
Database: miEAA, miRTarBase mature

microRNAs (4):
- hsa-let-7b-5p
- hsa-miR-107
- hsa-miR-432-5p
- hsa-miR-92a-3p
